L-lactate dehydrogenase (NAD+) activity
Bos taurus, Gene Ontology annotations

Catalysis of the reaction: (S)-lactate + NAD+ = pyruvate + NADH + H+.

Identifier: GO:0004459
Parent terms: is a L-2-hydroxycarboxylate dehydrogenase (NAD+) activity; is a L-lactate dehydrogenase activity
Aspect: molecular function
Evidence codes: IBA biological aspect of ancestor; IEA electronic annotation; ISS sequence or structural similarity

Genes annotated directly (2):
- LDHA (lactate dehydrogenase A): enables, IEA; ISS; IBA
- LDHB (lactate dehydrogenase B): enables, IEA; ISS; IBA

Genes annotated directly: enables, IEA; IBA (4):
LDHC, A0A3Q1M4R3, LDHAL6B, A0A3Q1LY19
